Organism: Homo sapiens
Source: Harmonizome dataset HPA Tissue Protein Expression Profiles (part 1 of 2)
Set type: tissue
Association: protein-tissue associations by differential expression of protein across tissues
Measurement: protein expression by immunohistochemistry

High expression (4309):
SCNN1A, MST1, GNB4, SERPINC1, ARHGEF10, RCBTB1, BNIPL, WDR93, DOK6, NDST4, NAPG, ARFGEF3, WDR31, CDC42BPB, FBXO42, SCLY, CMBL, MED27, SPP1, PMS1, MTMR4, CFTR, TMIGD2, ARL14, CHST7,
GAN, LAD1, PPP1R3C, PTPA, JAG1, SHH, C1QC, TIGD1, P2RY6, FAM20A, MEGF8, KALRN, CHPF, TCP1, HKDC1, SBF2, ARHGAP17, ATP6V1C2, ZMYND8, FSTL1, TEX22, AMD1, MITD1, PDZK1IP1, NPEPL1,
CNOT10, BIK, ESRP1, MLLT11, SH3TC2, SOX9, THOC1, NAA60, FRMD3, ATP2B3, CTSD, TUBE1, PFKL, ACTR5, RAI14, CYB5D2, ODF2L, PTGR1, P2RX3, TMEM50B, SLC9B1, USP33, MAP2K5, CHDH, ATP1B4,
SS18, COLEC11, P2RY4, BORCS8-MEF2B, GRAMD4, VGLL3, RPH3AL, BLOC1S4, MYRIP, GPT, EMC2, SETD1B, AKT3, SPATA45, GLS, SUSD6, PACS2, PLLP, IFI44, HRH1, CEP192, WDR44, GNG5, GCAT, POFUT2,
RTCA, GFI1B, VIT, H2BW1, DMAC1, NCR3LG1, INPP5B, CTNND1, RALGAPB, CHST12, UCMA, CLVS1, RHPN1, TXNDC15, GLB1, SOCS3, SPRY1, STXBP3, ACOT13, CRYZ, KCTD4, ARL5A, ARL5B, ENPP2, RGS11,
SLC22A25, PEAR1, PROM1, PNLDC1, THAP10, MEX3C, CDH22, WNT10A, PALS2, STK32A, PEX1, CARD14, RPGR, KIF24, SIGLEC7, F2R, NELL1, RC3H2, MTMR11, SNX11, VXN, MIR4321, IARS1, EFS, LIN9,
FGFR1, LRRTM1, TTLL11, RIPOR2, SCGB1D2, GEMIN6, DIABLO, PFDN2, ANXA2R, WBP1L, RSPO3, TBC1D24, SLC35B2, FAM229B, KCNRG, ARHGAP44, LINC03042, FNDC11, ZNF33B, ZNF33A, NT5C1B, NT5C1B-RDH14, SCN3A, MEI1, TRIM61,
ZFY, RPP40, TSPAN15, FAM193A, CTSC, SNAI3, GPR180, IP6K3, EXOC3L4, TMEM51, ZSCAN21, ANGPT4, WRN, RNF222, POLB, PGD, RNF24, TNPO3, NCAPD2, ASB8, ANO1, ZNF613, VSTM2A, TMEM201, FSBP,
STK26, RUFY2, NNT, MPRIP, NAGLU, FCER1A, POLR1F, C1QTNF4, AKR7A2, HYKK, LPAR2, PHIP, GNL2, RILPL1, ANGEL2, FAS, DUOX1, PDZK1, MBD3, TRIM8, MANSC4, KASH5, LINC02897, RGL1, KICS2,
RNF11, FXYD2, OIT3, INPP4A, ELP4, CTSS, UBR1, SLC4A11, HEATR3, STRIP1, DMXL1, AMACR, FGF19, LRRC66, CYP2U1, MARCHF6, USPL1, NMT2, GRAMD1B, VSIG2, SLC22A17, CYP1A1, DOP1B, ZFAND3, CA13,
GLIS3, FAM20C, CXCL11, SLC38A12, PPP2R2A, NOX1, MANEA, RUSC1, RBM46, OGT, TNFRSF14, SLC2A6, ZNF449, ADGRF2P, PLP2, RPS26, PRKD2, PIGA, TBC1D8, OPA3, MAMLD1, VASH1, TNXB, BMERB1, SLITRK2,
LOC102723650, H1-8, WEE1, PRICKLE4, ZNF160, FRY, GORAB, RASD1, SERPINB12, CMC2, SPATA31D4, COG8, PCDHB10, ANXA9, USP40, CHKA, FADS1, GNAI1, GUCY1B1, C12orf43, ZMYM4, SLC43A1, PYROXD1, GRIP1, DSC1,
KIFC1, ARID4B, GUCY1A1, CXADR, PIR, ZNF20, PITHD1, DYNAP, TRIML1, FAM124B, MEIOC, MUL1, NDP, HOGA1, MAS1, BMPR1A, ITSN1, SCARA3, ACP1, ZNF471, EXTL3, INTS6L, RIC8A, CCNY, PICK1,
SLC43A3, MIOS, PTPN21, STYXL1, ANKRD13B, STK16, CHST4, MAP3K12, DSG4, CYB5R5, FNDC1, JAZF1, ARHGEF39, FLOT1, FAM110D, ADCY9, CNKSR3, SPATA3, ANGPTL5, GC, NHS, DELE1, GPM6B, EPHX4, ACOT4,
PPFIBP1, SH3RF2, GLRA1, DNAH3, RNF208, ANKMY1, ALDH18A1, MLYCD, TC2N, NAALADL1, AMBP, NUP88, FAM167A-AS1, C4B, C8orf44-SGK3, SGK3, MKLN1, LOC100507855, SYVN1, LOC729173, INF2, LRCH4, CHMP5, IRAK1BP1, QRFP,
PTDSS1, ZNF83, SNX31, SBDS, TTYH3, SUFU, SEC16A, CORO2A, GTPBP8, DIMT1, WSB1, RABGAP1L, NME4, ZDHHC9, CPXCR1, ARHGEF40, TARS1, CTH, EID1, MIGA1, LINS1, ZNF79, SH2D4B, GDPD2, KRTAP15-1,
HSD17B2, ENTR1, ABCC10, SPOP, CDH10, LOC100509457, SPECC1, MAST3, LOC113230, ZBED3, GLB1L2, MS4A7, MET, SND1, CYB5R4, TEF, FPGS, CYP2C8, HSD17B11, USH1C, KERA, LOC100506713, IL20, SLC35D3, GALNT10,
NXNL1, LSM3, B3GALT5-AS1, TEDC1, DERA, PRSS53, USE1, MRPL51, ELF4, TNIK, LAMA4, CNDP2, NOL10, NIBAN2, LURAP1, RAB43, SURF1, UBR4, ZNF501, CD300LD, NPTXR, PSCA, FRMPD1, TCHP, NFAM1,
GIPC1, CD164, RNF220, CCDC112, GPN1, ZNF366, COL10A1, SMC3, ZNF234, ICE2, TRMT112, GOLGA6L4, PLPPR1, CST3, HGF, WHR1, TSPAN19, TLR5, NCOA7, CILK1, XCL2, XCL1, C15orf62, HSD17B7, TMEM62,
PTPRM, HAPLN4, COL6A6, TLCD2, AGRN, LOC100128398, TSHR, MYO1C, OR11H4, ITPR2, VWCE, SH3YL1, GSTO2, KLHL28, MINAR2, ATP10D, MNS1, LIMK2, ZNF124, PSMG2, FNDC5, RPL34, BPTF, ZFPM2, PPIL3,
MBIP, DTWD1, OSER1, CES4A, LOC100996542, TEX35, LOC102725475, FEZ2, MIB2, OPTC, IDI1, UBR5, CALR, ACAN, AVEN, DEFB129, ADGRF3, DMRT1, C20orf96, THAP4, RPGRIP1L, CDCA3, GABARAPL2, GDA, ACKR1,
SGMS1, TRAPPC14, UBL4A, LSR, HINT1, LOC102725420, THEMIS2, RAB18, NOL3, ENOSF1, METTL16, NPVF, XKR9, STXBP2, LIAS, CCDC93, TCN1, ASIC4, ALG11, PLK4, MIR637, GOLGA2, URB2, CDH12, B4GALT7,
CTSO, TK2, GINS1, C1QTNF12, ZNF641, ADGRD1, PLCG2, ONECUT2, PLXDC1, ABCB5, GNRH1, PAX8, HOXA2, RSRC1, GTPBP2, NOSIP, ACTN2, SYTL5, GLCE, HHLA2, LIPJ, URGCP, MED20, WNT16, TPD52L1,
IRX2, GBP4, BAIAP2L2, SAC3D1, CLDN25, TNS4, NSMF, SPATA24, HNRNPUL2, MYEOV, DIPK1B, MSH4, C1orf159, SLC61A1, ATP1A4, PDHB, IL2RG, TMEM200C, JAKMIP2, PHYHIPL, LMOD3, POLG2, KMT5C, SH3BP5L, SASH3,
MCUB, RSPH6A, GNB1, GNB3, GNB2, PEPD, SMPD3, SEH1L, MIEF2, DENND4B, RNF5, RBM18, PRKCA, OCM, OCM2, SLC28A2, PROSER1, BCLAF3, NPB, DENND2C, ERCC6L2, RBM45, RHOV, ETV6, CTBP2,
RPP14, TRAPPC11, EPB42, CCDC88B, ANKRD7, WDR47, BTAF1, RETREG1, CHMP1B, STOM, NOP53, ZNRF1, DIDO1, ARL4D, PRDX5, OR9K2, SETD6, EXOC6, SUMF1, ETV4, KCNMB1, DUSP11, OSGIN2, PLEKHG7, DDX60L,
TRIM65, IL17RB, STXBP6, PDE12, CCDC102B, TAF1A, GRID2, ZNF527, HPS4, INTS4, KIAA1958, PLA2G4F, FRMPD2, FOXN4, KCNMB3, CLPX, ZNF563, ADAP1, PEX5L, CEP44, WASHC2C, WASHC2A, RECQL4, TIPARP, PROKR2,
TAFAZZIN, DTWD2, SLC4A2, NUDT6, ERLEC1, TICAM1, IL10, TAS2R38, TSPAN8, VPS26B, CNMD, ITPRIPL2, CCDC13, GPC4, GOLGA3, RNMT, KBTBD13, CENPF, IGIP, RANBP9, MMS19, LAMA3, KIDINS220, BMPER, NEK6,
RRM2, GTSF1, MVP, ZNF789, ZNF606, MAN2A1, PAH, TNS2, OSGEP, MARK3, DRC9, RARB, SIGLEC6, GAK, NUDT4, NICOL1, MUC6, SMN1, MPZL3, ALG3, PRELID2, ANKRD37, FNIP2, OSBPL5, FERMT1,
PDE4B, USP13, TBC1D22B, POLDIP3, MRGPRX2, PKIB, PPP2R2D, PPP2R2C, KRAS, TDRD1, IL17REL, LSM11, CIB4, ZDHHC4, PPP1R37, TBC1D14, NSA2, TPK1, TMED6, TMEM128, PARD3B, PPP2R1A, CYBRD1, PRKCB, PHLDB2,
SYNDIG1, ADCK2, HAPLN3, ITM2B, TSACC, NPC1, PCYT2, GGA2, VHL, PGK1, STYK1, MTM1, NEK11, SGSH, ULK2, MRPL18, HMGN3, HAUS4, TSC2, SPATS1, GSKIP, PSMB11, LEAP2, SDC4, CLN5,
MMP7, ZNF426, NDST2, PDE4DIP, RBM28, C22orf15, STARD4, ASB7, SPAG6, CCDC28A, FEZ1, PPFIA2, SAMD10, ZMIZ1, PRDM10, EFEMP2, GCOM1, MYZAP, SLC6A16, CST7, GRAMD1C, ZNF408, SOFU1, RABEP2, TRIM17,
PXDNL, LYPD6, TMED1, STAT2, FNDC3A, ZNF568, TYSND1, OR10V1, PACSIN2, KIF3B, COMTD1, OLFM1, SLC39A10, ZC3H12A, MVB12A, PRM3, BMP4, CDK5RAP2, SLF1, PCF11, RUNX3, HES2, MRPL57, AOX1, C5orf63,
MEGF11, PPP1R3E, CARHSP1, HS3ST2, COIL, FAXDC2, C10orf67, PRKN, SLC6A19, OR2M4, IPCEF1, NDUFAF6, EXOC1, LPIN2, ADGRL4, LSM8, WDR6, MED16, RAPGEF6, ENTHD1, GUSB, CCNP, ZNF326, GPC2, STC2,
RBM15, PRR14L, CYP2C19, BBOX1, WDR59, CTDNEP1, ZFAND5, DPH6, SGMS2, ANKRD29, CPQ, ADD1, PKD2L1, ZNF555, OCIAD2, HMCN1, GSTM5, MYO7A, MYO7B, EIF2D, UBE3C, KLF6, LGALS2, EMC10, ZC3HAV1L,
CTCFL, IST1, TPI1, SLC50A1, GLA, PHF21B, ATPAF2, GARRE1, NAP1L3, PARS2, CPNE7, RIMBP2, ARFGAP1, SLIT2, ATAT1, DNAJB1, PON3, ABCC2, IGFBP6, SLC5A1, TMEM170A, SLC25A43, SCNM1, VAT1L, OPALIN,
IL17D, EPGN, EPN2, CDO1, POPDC2, PPP3R2, PPP3R1, LINC01590, SMIM8, NTN4, AKR1B10, HBB, NSG2, SKOR1, CYP2C9, CSN2, FAM185A, PKM, ZBED2, TSEN34, OR7A5, POLE3, HIBCH, DLL4, TNFRSF17,
LGR6, SLC9A3, ARMC6, ZFHX2, LRRC14, SF1, VSIG1, PTAFR, GOLGA8R, GOLGA8N, OR2Z1, PARG, BPIFB3, NOTCH3, PTGES2, DHX15, POF1B, SAMTOR, ACBD3, WFIKKN1, ACAA1, CSPG4, TSN, ZNF391, LOXL3,
ARRDC1-AS1, DCTD, BORCS5, CCN2, MPEG1, NEK1, S100PBP, NKX2-3, MAGEB4, MNAT1, BAALC, PAF1, SHROOM4, RGMA, GPX7, ERAP1, SEC14L3, HNMT, CRYBG2, BBLN, ZW10, ZNF343, PHC1, IL12B, SLC5A5,
FBN3, EFNA1, USP17L21, USP17L22, USP17L20, USP17L2, USP17L5, USP17L24, USP17L19, USP17L17, USP17L15, USP17L13, USP17L12, USP17L11, USP17L10, USP17L18, PIN4, FAR2, ELAC2, BKGD, ETNK1, KCNV2, BCO1, PCOLCE, CA9,
DRC10, BZW2, NPLOC4, SHISA5, DNAJC5G, DYRK4, MROH9, UBE2U, ARMC1, HEXA, C11orf86, ZNF835, LINC02914, DDX39A, VKORC1, PP2D1, SLC12A8, EXO5, LAPTM5, ZNF485, PDLIM2, LYVE1, DNAJC16, CDH5, EMILIN3,
AIRE, ANO3, SYNJ2, AMFR, GCNT1, NRBP2, USP24, MRC2, RRH, SIGIRR, CMC1, SENP6, ZNF221, WNT2, HOOK2, SPIB, CDC37L1, EML5, RABGGTB, ZNF766, PGBD3, ERCC6-PGBD3, RNF128, BIN3, LHFPL7,
RIPK1, VPS37B, BAIAP2, RRP15, TMF1, CC2D1B, CX3CL1, EMC1, LY6G6F, SH3BP4, MAPKAPK2, CLDN10, DYNC2I2, NRG4, LGALS9, AZI2, ATP11A, TRIM47, WDR24, CHST3, ARHGDIG, LRTM3, TMEM94, ABAT, TMSB4X,
UPK3B, B3GNT7, OR13D1, CHD3, CRCP, GPR15, PCDH7, TEP1, SMAP2, CPVL, NOLC1, TRPM1, ITIH6, EEIG2, WDR20, TRPM8, TPRA1, SHANK1, TRIM41, HYAL4, AIG1, TDRD12, PBDC1, TMEM151A, HIVEP1,
CCDC170, CDH20, SFRP1, SOBP, ABHD18, TXNDC17, LPP, CPT1A, SEMA4C, LYPLA1, CPD, LONRF3, PTP4A1, PTP4A3, NAA25, EPDR1, ASB12, ACOT9, MTMR8, PLEKHN1, ATP8B2, BCAR1, SF3B6, ZNF672, HACD2,
C11ORF48, SLC9A6, SLC7A1, CBX4, FCHO2, GLMN, NECTIN1, ATP8A1, ACAA2, HABP4, NME7, BSPH1, EEFSEC, SLC2A11, CMTR1, AHCY, CFAP47, EMG1, DEPP1, CMTM8, CDK17, ZNF436-AS1, WIPF2, API5, RNF112,
ALDH1A1, GPR22, LRRC4B, TASOR, CARMIL1, SLC30A2, CTAGE9, MIA2, HGD, ZBTB34, CYP4F2, IQGAP2, C20orf144, SLC39A4, RAB39B, VIL1, F7, NR1D1, CLXN, ADAMTS18, ZFP69, LRRC37B, FOXP2, STX19, ZFP57,
DHRS12, WDR45B, PBRM1, MRPS5, TAF9B, DDX54, VEGFD, PIGZ, RIMS1, COL9A3, CNPY3, TP53TG3, MLPH, CARMIL3, UNC45A, ZKSCAN3, ZKSCAN4, LRRC1, LRRK1, ITGB3, MRPL13, STOML3, SPG21, BNIP3, OXCT2,
FNDC8, MKKS, CDC23, RBM41, ANXA4, SYT2, CYP4V2, SKIC3, GNAQ, MARCHF8, BRS3, POC1A, FKTN, VARS1, C3orf36, SRBD1, CASP4, LPAR6, ZNF699, CPT2, PYROXD2, MED13L, TPGS2, NAAA, YTHDF3,
C5, FILIP1L, TBC1D22A, METTL18, GABRB1, VPS37D, NAA16, BIVM-ERCC5, HPN, DAW1, MGST2, RHBDL2, SLC60A2, TM6SF1, LZTS2, TMEM108, EGFR, PRAMEF7, PRAMEF8, SEMA6D, MACO1, C5orf22, CAPZB, DDX59, ERCC5,
F5, DLC1, OR6B1, VANGL1, SUN5, MISP, PGAP2, PDIA5, TPRG1, C11orf21, FXYD1, NAF1, ZUP1, VAV2, MBTD1, SLC4A4, CYP4F22, CYP4F12, CYP4F11, CYP4F3, RALYL, GALC, WWTR1, GPN3, NRN1L,
SLC5A3, RNF187, FUCA2, AFG2A, TNMD, GRIPAP1, IL15RA, FADD, GABRG1, UNC93B1, EDA2R, SGPP1, GPHN, OSGEPL1, COQ6, RBPMS2, PTRHD1, SCARA5, ACBD4, PCMTD1, LYG2, MIB1, IRF1, ZNRF3, TXNRD3,
SULT1B1, TESMIN, ACE2, PLPPR2, DDX28, GPR155, TMPPE, DGUOK, NISCH, SPATA12, USP43, ZNF462, CRHR2, MPHOSPH10, CSNK1G1, TMPRSS5, ECE2, DACH2, CDHR5, USP6, ZNF92, ZNF680, LY6G6C, SAMD5, CLIC1,
NDFIP1, FGD4, KLHL23, NOTCH1, MOK, RRP8, SEC14L5, AP4B1, LINC02908, PYGB, ZNF397, MAFG, METTL21A, MEAK7, SHOC1, YIF1A, KAT5, TIAM2, DUSP15, NIBAN3, NETO2, GBE1, GPX4, GLT1D1, HNRNPR,
GFI1, PRTG, TTC31, ST7L, CLDND2, ARPIN, LXN, EIF4E3, SLC28A3, LGALS9B, TXNRD1, TRIM31, HMOX2, KRTAP22-2, CMTM1, COG4, CYFIP2, ZNF620, AGR3, SNX24, LRTM1, TNFSF10, ZC3H6, RTN4IP1, LOC285095,
FSD2, RAD51AP2, IFT172, RNASET2, XKR6, GAMT, MROH1, CCDC66, OR2AK2, ADGRL3, SYN3, OTOP3, TRIM33, LARP6, HECTD1, LRCH1, HEATR1, DNAH6, ZSCAN1, FAT3, TBC1D16, PCNX3, MSS51, TACR2, JUN,
LARS1, ZNF404, KIF19, IFI6, LOXL2, TNFRSF13B, PLCL1, MRPS33, WFDC9, CDHR2, ARL2, TMEM235, FUCA1, C19orf18, AKR1C4, DHTKD1, SLC37A1, DCAKD, CARF, CCN1, REV1, IQCC, PACRGL, GRSF1, DCST1,
SLC7A3, C6orf163, PCYOX1L, GPR82, CLDN1, MANBA, ABCC12, MIR3064, TPRKB, ARID4A, CHST2, GRAP, KIF6, LRRIQ1, KPNA5, LOC101930059, MORN5, GARNL3, NEBL, SLC6A11, AXL, HS3ST5, CYP46A1, LINC02875, DOCK7,
CPA5, FADS3, TRPM5, TRIM49C, SLC9A5, IQCK, GINM1, SEL1L3, ABR, CEP85, NACC1, ALB, RSRP1, ACADVL, SPHKAP, WDR62, PTCD3, SMC4, LOC102724876, ZNF383, SLC37A2, COX16, CLCN2, SLC38A11, NXPE4,
SLC6A20, HSD17B4, ZMYND11, TGFB1I1, FGF10, CTDSPL2, CPSF3, ZNF804A, HES3, DENND5A, SHF, MMRN1, METAP1D, TRAF4, IL13, ZFPM1, ARL4C, NAA38, DCTN4, ACACB, TPBG, NDUFB3, NAIP, DHRS4, PTF1A,
SLC11A1, KLB, GNA14, GNA11, METTL5, RDX, ZNF165, SLAMF6, EXOG, CYP20A1, HES6, ARHGEF9, IGF1, MID1IP1, ANKFY1, STRADB, SEC22A, SMG1, HADHB, RABEPK, CBLC, TTC19, GAREM1, EPN3, ADCY10,
RASSF9, MIIP, TBR1, PCDH17, MRPS15, SUZ12, OSBPL11, PBK, RPIA, EFCAB5, ABCB6, CNTLN, CXCR6, IZUMO2, ALDH5A1, BDKRB1, PRSS55, LASP1, SOWAHA, PLA2G12A, SCAPER, GEM, PMFBP1, MUC1, TMEM119,
UROC1, GOLPH3, ZDHHC24, LRRC72, EPB41L1, DDX6, MYF5, RUNDC1, DISC1, ZNF287, PLS1, SSR2, SLA, SWSAP1, SCRIB, TMEM247, RPP38, CCKAR, LIPH, VPS11, PIK3AP1, MIR1-1HG, WIPF3, SNX7, ZNF76,
SYDE2, DBI, C11orf58, LRRC26, USP53, H4C3, H4C12, H4C8, MFSD6, CZIB, TRAIP, ZNF740, ANAPC13, IGSF9, GGCT, ECI2, MRPL39, NFIC, C2CD4C, LENG8, AZU1, TNFRSF9, AUTS2, S1PR3, MED21,
SNU13, IRAK3, SLC25A38, MALRD1, GPRIN3, NAPEPLD, SLBP, PIK3C2B, KCNQ4, PCYT1B, EIF3F, WDR89, RABIF, CTAGE8, CRACD, PYGO2, GOLM1, PLRG1, MUC5B, MYO18A, ST8SIA6, RUFY3, SLC46A3, SLC22A14, SUMF2,
ARMH1, BNIP5, GHITM, SSTR2, TMEM182, GSG1L, GALK1, CAMK4, DTL, NUCB2, PRKAA1, ZNF100, ZNF431, ZNF430, EFNA5, ATRN, ATP2A3, SQSTM1, P4HA2, ASPM, TRAPPC8, ASH2L, PSMA3, BBS12, MINDY1,
ANGPTL1, TIFAB, ACAP1, LYPD6B, RETREG3, BRD2, BANF2, TMEM245, TPD52L2, FAM131C, HOXA1, OPRK1, MED26, FCSK, ARHGEF16, ANPEP, FSD1L, SHLD1, BTN3A1, GPR183, SLC41A3, UNKL, BPNT1, KLC2, LRRC3,
LHFPL5, TTLL13, GCN1, CCDC38, PDZD11, ATXN7L3, STAU2, BBIP1, AKAP9, RALGPS2, UBE2QL1, SAP18, REST, CALHM2, NAV3, FAH, EMILIN2, THRA, PCIF1, TTC23, DLX3, TMEM82, SLC5A2, COPB1, TMEM63B,
SFR1, TTC13, LRRC40, ZNF77, ZP4, C21orf91, FYCO1, PTGES2-DT, ARMCX6, SDC1, PSEN1, CHAD, INSYN2B, ACSL6, DDB1, TMEM59L, IKZF4, MRPL15, C2orf66, ALAS1, ZNF438, ERLIN2, ZDHHC1, ADCY1, AS3MT,
CCDC82, ARSK, CCNL1, IKBIP, MUC15, AP4E1, STK35, SMDT1, TNRC6A, MAF, PCDHA4, RAB9B, RNF212, PIP5K1B, KDM1B, PRSS45P, PRRC2C, CLIP2, ZNF846, AGBL3, USB1, LMNTD2, CLDN12, KLHL6, ARRDC1,
SLC13A4, G6PC1, SLITRK6, PPP4C, CYB561A3, IRF9, CCDC182, EDRF1, SPTLC3, CDR2L, ONECUT1, RNF4, NLRP2, PPP1R21, MAD1L1, TPH2, CTSW, UBE2H, KRT71, PRELID1, BSG, ARHGAP11A, ICOSLG, SPAG5, TTC7A,
ANKRD35, APBA2, MOB3C, MOB3B, MOB3A, ZNF585A, ZNF585B, IP6K1, EPCIP, TMEM106C, SPEF1, TNFRSF10A, PPDPF, CKLF-CMTM1, SLC26A3, CA11, ARHGAP26, KTI12, LRRC74A, PAPSS1, ANXA2, ACTR2, TBKBP1, EI24, ITIH3,
DEFB133, PGK2, FGD2, OR2B11, KLHL7, LMAN2L, TBC1D7, FBXW5, GLRA4, DDX21, STRIP2, ZNF581, VPS26A, ADCY5, HAX1, RNFT1, KCTD10, NRK, NALCN, DEFB134, TPCN2, CRAMP1, CADM4, EPHA6, PKIA,
RAP1GAP, GAB4, SRRM4, PLET1, ANXA3, LOC102723475, PGF, LYN, NT5DC2, DPEP2, SLX4IP, GAA, WDR77, PRDX3, ETNK2, TTBK2, KCTD19, GATAD2A, CAND2, PRKD3, CARD6, ZNF638, GPR176, ADAMTS15, STEAP2,
TSLIG3A, CBFB, TGIF2LY, PTPRJ, WNT3A, TPP2, DCAF13, DLGAP2, ZNF584, SNX9, CIMIP4, HMGCL, SMYD2, COQ3, WDR19, RPN2, GNAZ, CCDC172, PUM2, RBM20, MRPL44, CEACAM19, CBR4, TP53INP1, TRPT1,
DSCR4, PGS1, MCCD1, CHIC2, CHIC1, VSTM5, COA4, SHROOM3, LEO1, GCNT4, OR2K2, AKR1B15, STRA6, ASB5, LNX2, SVEP1, NUCB1, TNFRSF8, MCOLN1, REDIC1, FOCAD, TMED10, CALML4, DHH, NOTUM,
ADGRE3, TBC1D15, ZNF132, ATG13, HIPK1, ATRNL1, IL12RB2, CCDC6, RNF126, SNAI2, GRIN2A, HYLS1, FMC1, CROT, CNR1, DMAP1, LRRC20, ASAH1, NME6, CLMP, MDN1, BCDIN3D, IGFALS, SAMD12, WFDC8,
CLMN, CDC42EP1, LYSMD2, NHSL2, UGCG, OR10X1, ENSA, RET, RAI1, COL19A1, CDK5RAP3, CLCN3, ASZ1, TTC38, PSTK, TMEM229A, BAAT, C11orf52, UBE2D4, UBE2D2, UBE2D3, UBE2D1, PLA2G4D, GNB5, DHX34,
VPS29, JAK2, CHMP2A, CCDC149, KCNN2, CFAP221, C10orf71, SACM1L, ZNF793, EIF4G2, CLBA1, USHBP1, TBC1D1, MGRN1, HMGCS2, GRHPR, CAPS2, PTGES3L-AARSD1, MYO1E, ANO4, KRTAP9-8, KRTAP9-9, KRTAP9-2, KRTAP9-3, KRTAP9-4,
KRTAP9-6, KRTAP9-7, TAMALIN, VILL, VEZT, RPS9, PCCA, VPS35, GABRR2, TMEM156, IL25, CCDC7, CMKLR1, FAHD1, RBM47, ABCC3, TRIM54, GPR158, PLXNB1, ST3GAL1, CGREF1, KCNN3, GFM1, CSTPP1, AK2,
SLC22A16, CENPV, BACH2, NHP2, RAP1GAP2, NR2C2, EXD1, ZDHHC18, NXF3, HBP1, DBN1, AKR1E2, APIP, COL4A2, SASS6, MARS2, HNF4A, GDI1, MOB1A, MOB1B, TRIM37, RWDD4, CNIH3, OR6P1, NUFIP1,
RADIL, IFT140, PSMB1, EFCAB14, DNAAF11, RMDN1, LHFPL1, GRTP1, LHB, ZNF619, REN, DCDC2, RCHY1, PKD1L1, MLXIP, METTL26, GBGT1, TKT, MECR, CCDC15, PTPN7, ABHD1, MCL1, SMCO4, COMMD2,
LIX1, ARL13B, ACTR3C, ZFYVE9, ZYG11A, DCTN2, CWC15, HHIPL1, HSPD1, DNAJC27, DYNC1I2, MAPRE2, PCDHA8, TM4SF4, ZNF184, DENND11, HSPA1A, SLC12A2, LIMCH1, WDR88, RAD23A, AKAIN1, PEX13, XPNPEP1, FOS,
NUP214, CRACR2B, FMO5, ASPHD1, SCUBE2, GUCA1B, LRRC17, MINDY3, HYAL3, PMVK, OR51Q1, LMNTD1, NHERF1, GATA2, TMEM260, AGT, MTFMT, TREM2, OGN, FFAR3, CCPG1, P2RX5, STX4, UCHL3, FHL5,
C22orf23, RGCC, RAB28, CTPS2, GSG1, ZNF577, GMDS, RPS6KA2, TIMELESS, DIS3, UHRF2, NPIPB8, PRRX2, PXYLP1, LSM5, WASL, GIMAP1, PNPLA5, ZFPL1, NPIPB15, ALPK2, RASGRP4, CCDC121, PAK5, CMSS1,
ITGB5, AXDND1, GRAMD1A, SPMIP8, ITPK1, ECHDC2, DNAJC18, ABCB4, RASGEF1B, GPBAR1, KYNU, DNAAF6, TP53I3, ZNF90, RAC1, GSTA5, GSTA1, GSTA2, GSTA3, DMRTA1, ACP6, NUDT7, RSPRY1, SPINDOC, DYRK1B,
LINC02089, NOL4, CEBPG, SLC25A36, KATNBL1, ING4, STK24, LOC101929926, C6orf132, INSC, SLC25A23, GTPBP10, SGCZ, DECR1, NOL4L, F3, BIVM, ARSA, SH3GLB2, ARHGEF2, MRAP, BHLHE23, MYOG, COPZ1, FAM161A,
PTPRF, CCDC89, GPBP1, FOSB, XIRP2, DIAPH1, GPR83, CCDC144NL, ABCC9, NDUFA1, SLC9A8, CFAP141, DNAH1, MPND, ARMH4, IL10RB, MFSD6L, CD46, GCSAML, PIGP, OSR2, ANKRD46, CSNK1G2, OOSP2, SAMD15,
ARFGAP2, NLRP10, SRSF12, NRDC, MIS18BP1, ANKRD6, KCNJ16, LDLRAD3, IRAK2, DLGAP1, HIGD2A, ICOS, RABL6, ADAT3, MAB21L4, PWWP2A, LAT2, DHRS7B, NREP, SNUPN, FAM170B, SERHL2, RHEBL1, SLC36A1, ZSWIM8

Gene list: gallbladder
A small, pear-shaped muscular sac, located under the right lobe of the liver, in which bile secreted by the liver is stored until needed by the body for digestion. (BRENDA Tissue and Enzyme Source Ontology, BTO_0000493)
